microRNA set: regulation of fatty acid biosynthetic process (GO:0042304)
Species: Homo sapiens
Database: miEAA, GO Annotations indirect mature

microRNAs (23):
- hsa-miR-103a-3p
- hsa-miR-10a-3p
- hsa-miR-122-5p
- hsa-miR-1279
- hsa-miR-16-5p
- hsa-miR-182-5p
- hsa-miR-26b-5p
- hsa-miR-3180-5p
- hsa-miR-335-5p
- hsa-miR-3616-5p
- hsa-miR-3662
- hsa-miR-484
- hsa-miR-488-3p
- hsa-miR-505-3p
- hsa-miR-519d-5p
- hsa-miR-520a-5p
- hsa-miR-525-5p
- hsa-miR-548an
- hsa-miR-5681a
- hsa-miR-5700
- hsa-miR-573
- hsa-miR-6730-5p
- hsa-miR-92a-3p
